microRNA set: negative regulation of muscle hyperplasia (GO:0014740)
Species: Mus musculus
Database: miEAA, GO Annotations indirect mature

microRNAs (9):
- mmu-miR-145a-5p
- mmu-miR-10b-5p
- mmu-miR-10a-5p
- mmu-miR-129-5p
- mmu-miR-298-5p
- mmu-miR-1a-3p
- mmu-miR-450b-5p
- mmu-miR-7b-5p
- mmu-miR-7a-5p
